# Elevated amniotic fluid alpha-fetoprotein concentration

Organism: Homo sapiens
Source: Human Phenotype Ontology gene annotations

An elevation of alpha-feto protein measured in the amniotic fluid.

Genes with this phenotype in their diseases (4):
- MKS1 (MKS transition zone complex subunit 1): Meckel syndrome, type 1 (OMIM:249000)
- NPHS1 (NPHS1 adhesion molecule, nephrin): Congenital nephrotic syndrome, Finnish type (ORPHA:839, very frequent)
- OCRL (OCRL inositol polyphosphate-5-phosphatase): oculocerebrorenal syndrome (OMIM:309000)
- PRPS1 (phosphoribosyl pyrophosphate synthetase 1): X-linked intellectual disability-limb spasticity-retinal dystrophy-arginine vasopressin deficiency (ORPHA:423479, frequent)

Identifier: HP:0004639
Synonyms: Elevated amniotic fluid alpha fetal protein; Elevated amniotic fluid alpha foetal protein; Elevated amniotic fluid alpha-1-fetoprotein; Elevated amniotic fluid alpha-fetoglobulin
Parent terms: is a Abnormal amniotic fluid protein concentration
